ZNF517 (zinc finger protein 517)
Homo sapiens, ChEA3 tissue library, skin

Content: genes co-expressed with the factor in samples of this tissue

Co-expressed genes (300):
TMEM179B RPS19 SSR4 SIRPB2 NDUFA7 UBE2L6 IFITM1 PRDX2 IFITM3 WDR83OS COMMD9 SERF2 TMEM258 IFI35 AC024592.12 RPP21 ELOB ROMO1 APOBEC3H UQCC2 LAMTOR2 BCAP31 MRPS18A PSME1 SUGCT
SF3B5 IRF9 CAMP MRPL27 NSMCE1 KRTCAP2 ZP3 ANKRD13C-DT TMEM208 EMC3 ATP6V1F OTUB1 B9D1 POLR1C PNKD C19orf53 HMGCL SCNM1 HSD17B2 TRAPPC2L CH507-42P11.2 PRR13 NDUFA3 TPI1 EIF6
NDUFB9 PSENEN ATP5MC2 NOP10 ATP6V1G2-DDX39B COX6A1 SMIM22 DASS-161H22.6 ECH1 NBDY CHMP4A CIAPIN1 UQCR10 SMIM26 APEX2 MED18 ATP5MC1 CIAO2B RAET1G SDF2 RANGRF MRPL2 DYNLRB1 COX4I1 PSME2
ISG20 COX14 MRPL24 USP18 ECE2 SAA2-SAA4 XXBAC-BPG181B23.6 PCGF1 ERGIC3 DUSP13B NUTF2 RP11-411B6.6 TMEM253 ERAL1 POLR2I MRPS21 OR7E91P RAE1 PSMB9 RP11-208G20.2 RPP25L MAD2L1BP SAA4 AGTRAP VPS28
EEF1AKMT1 FBXO6 ACY1 HIGD2A PNPLA4 DAD1 MT-CO2 NDUFC2-KCTD14 OAS1 MEA1 DHPS LAMTOR1 ATOX1 SCAMP3 UCN APOBEC3C PUDPP1 POLR2F FXYD4 TPI1P1 DGUOK MORN4 CCDC51 EDEM2 NME6
PRDX5 RBM4 S100A11 MED27 STYXL1 SLC25A26 OST4 RABGGTA DPCD ZNF691 FMC1 NDUFC1 NOP16 RNF121 POLR2G SDHAF2 SNU13 TMEM205 TSPAN31 RNF181 PPCDC UFD1 ARGFXP2 EOLA2 ATP6V0D1
NAA38 BOLA2B HOXC10 HAX1 NDUFB8 NDUFB4 NTPCR TRAPPC1 PSMB3 RP11-26H16.4 YIPF3 DHRS1 CHCHD5 NDUFB2 RNF113A AC027612.6 MIF4GD MKRN2OS DCP1B GOLT1A PPIE MYBPHL MRPL21 CPA5 USE1
ORMDL2 NDUFA13 UBB BSCL2 SELENOW GSTT1 VPS16 GAST ARMCX6 BLOC1S1 SDHAF4 MRPS18B SHLD1 COMMD1 RNASEK BTG4 MRPL36 MRPL22 NR2C2AP HMOX2 PSMB6 TXN2 HSF2BP ATP5PF TRAPPC4
AL590763.16 NTMT1 RPL12P14 IFT43 EXOSC1 ELL3 COX5B CUTA PSMB5 TMEM216 CYSTM1 MCRS1 CTD-2192J16.15 POM121L10P ZNF576 IFI27L1 HSH2D EOLA1 COX17 NSFL1C GOSR2 CCDC167 GRPEL1 GSTZ1 TMEM219
AP1M2 PHPT1 SLC38A7 RTL8A POLR1H COA3 RP11-462H3.2 APOBEC3F LMBR1L DQX1 PMS2P2 PSMB8 MRPL53 TRIM21 NDUFS2 C10orf95 PSMC4 SAT2 SYCE3 POLM GNG5 RPL36 NDUFA2 M1AP TMEM265
DPF2 IFI30 FBXO16 SLC25A19 FKBPL POLR3K OR7E10P MRPL14 PGAP2 AARSD1 EMG1 GEMIN7 RABEPK RNF216P1 SLC50A1 PPP1R11 SPRYD4 NDUFAF3 ARPIN-AP3S2 VGLL1 MIEN1 PMS2P1 MRPL43 ABHD4 SH3BGRL3
AUP1 CDC26 JAGN1 NDUFA11 TREML1 COPZ1 VPS11 AK1 COX5BP2 INTS9 UBL5 AIMP2 TREM2 ERVK3-1 NDUFB10 MRPL17 CDA CSNK2B OR52K3P SURF1 NDUFA8 RPL23AP74 MRPS14 BACC1 UBE2V1
